Organism: Caenorhabditis elegans
Source: Alliance of Genome Resources curated wild-type expression

Genes expressed here (1):
- dig-1 (Mesocentin): (Nematoda Life Stage, in situ reporter) PMID:16887823

Structure: SM3R.ap
post-embryonic cell of pedigree SM3R.ap
Identifier: WBbt:0007350
Parent terms: is a post-embryonic cell
